# SLC12A3

Organism: Homo sapiens
Source: Harmonizome dataset Pathway Commons Protein-Protein Interactions
Set type: interacting protein
Association: protein-protein associations from low-throughput or high-throughput protein-protein interaction data
Measurement: association by data aggregation

solute carrier family 12 (sodium/chloride transporter), member 3. This gene encodes a renal thiazide-sensitive sodium-chloride cotransporter that is important for electrolyte homeostasis. This cotransporter mediates sodium and chloride reabsorption in the distal convoluted tubule. Mutations in this gene cause Gitelman syndrome, a disease similar to Bartter's syndrome, that is characterized by hypokalemic alkalosis combined with hypomagnesemia, low urinary calcium, and increased renin activity associated with normal blood pressure. This cotransporter is the target for thiazide diuretics that are used for treating high blood pressure. Multiple transcript variants encoding different isoforms have been found for this gene. [provided by RefSeq, Jul 2008] (NCBI Entrez Gene Database, 6559)

Genes (27):
ACTB, ACTN2, AKAP9, CAMK2A, CAMK2B, CAMK2D, CAMK2G, DLG4, DNAJB1, GRIN1, GRIN2A, GRIN2B, GRIN2C, GRIN2D, HSP90AA1, HSPA1B, HSPA8, KLHL3, NEDD4, NEFL, OXSR1, PDIA3, STIP1, STK39, STUB1,
UBC, WNK4

Link: http://www.ncbi.nlm.nih.gov/gene/6559
